usp (ultraspiracle)
Drosophila melanogaster, TFLink, small- and large-scale evidence

Targets (7):
Cp15, Hsp27, ng1, ng2, Sgs3, Sgs8, Vm32E
